# POLYCYSTIC KIDNEY DISEASE 1

Organism: Homo sapiens
Source: Enrichr library DisGeNET
Set type: genes associated with a disease
Resource: https://www.disgenet.org

Genes (23):
ACE, ALB, DAG1, DOCK3, FJX1, HBA1, HBA2, HNF1B, IL6, KIF3A, MED1, NOS3, PEBP1, PGP, PKD1, PKD2, PPBP, PRKD1, TNF, TOP2B, TOPBP1, TSC2, UCP3
